Transcription factor: ZNF394 (zinc finger protein 394)
Species: Homo sapiens
Database: ChEA3 tissue library, other lower GI
Content: genes co-expressed with the factor in samples of this tissue

Co-expressed genes (300):
RPL23AP65, SHLD1, ATP5PD, BOLA1, SRI, CNFN, BLVRB, C9orf78, SMIM7, RPA3, MRPS23, MRPS11, SNRNP25, LAMTOR5, COX14, FIS1, DNAJC17, GNG5, CISD1, COA3, MRPL27, ANKRD13C-DT, RNF7, ICAM3, PSMD9,
LAMTOR1, ANAPC11, GRPEL1, MGST3, GMPR2, NDUFA6, PSME1, MGMT, LAMTOR2, PEX16, GPANK1, COA5, MRPL14, HINT1, PMF1, DBI, FMC1, COX7A2, SCAND1, NDUFS3, DDT, COXFA4, RNF181, ATOX1, PYM1,
COMMD1, CCDC51, COMMD5, POP4, ATP5MK, COX6A1, FBXL15, MRPL34, ZMAT5, NEDD8, TRAPPC2L, MKKS, SMIM20, BABAM1, ASCC1, MRPS28, C11orf98, COX4I1, MICOS13, TRAPPC4, SPSB2, C14orf119, MRPL21, CIAO2B, HIGD2A,
ATP5PO, BOLA3, SPAG7, CIB1, UQCR11, PTRH2, TBCB, TMEM11, CTC-487M23.8, NOP10, NDUFB4, PLEKHJ1, UBA52, COX8A, UQCR10, BLVRA, POP7, PTRHD1, ATP5MG, DMAC1, SELENOK, HAX1, COX6B1, LSM2, GEMIN7,
PRRT3, PSMB8, ISCA2, USE1, AP2S1, PRDX5, WDR83OS, RP9, RPL26L1, ATP5PF, GSTO1, DAD1, SEC11C, NDUFB10, FAM32A, SIL1, SNRPD1, SELENOH, TXN2, PSMB3, UQCC5, NDUFB8, ATP6V1F, PSMB6, TOMM7,
PSMB7, ZNHIT3, NIT2, SUPT4H1, SUDS3P1, RPP38, LAMTOR4, NDUFB2, RBX1, NDUFA1, GTF2A2, NDUFV2, NDUFC1, CAMTA1, MRPL23, FDX2, RPS27L, DCAF6, MRPL53, EMC4, SCO2, UFC1, NDUFAF3, NDUFB11, NDUFB7,
SWI5, NAA20, MRPL2, TMEM208, GSTP1, COMMD6, STX10, HDDC3, MRPL40, ATP5MJ, PSMB10, TEX264, PSMB5, BUD31, PDE6D, BORCS6, UQCC3, DPM2, LENG1, LRRC37A5P, SERTAD3, PSMB9, CCDC124, RP11-79P5.10, POLR1D,
CCDC12, TRAPPC1, FSAF1, COX7C, MRPL28, RABIF, NPRL2, NHP2, TXNDC17, SPCS1, ZCCHC9, TOMM5, RP11-644F5.10, COX16, C11orf71, CDK5RAP1, MRPL22, WDR45, DIABLO, DGUOK, IRF2, MRPL48, RPS13, NDUFA13, NDUFA11,
AC009133.22, EIF3K, NAA38, PCBD1, RP11-196G11.1, DNAJC30, NKIRAS2, METTL1, ZSWIM7, BOLA2, CCDC167, RANGRF, PMVK, UXT, NDUFA12, WDR54, FLAD1, NDUFB6, UQCRH, SLC66A1, TIMM8B, POLR2I, ISG15, MRPS14, RBKS,
TRAPPC3, ATP5MF, CRYAB, NSMCE1, NTMT1, UBL5, HMOX2, SERF2, RNASEK, IFT22, RPL23A, LSM7, MRPL55, TRADD, SAMM50, CHCHD1, REX1BD, TSSC4, MRPS12, OST4, SH3BGRL3, ATP5MC1, PIN4, HMGCL, SSU72,
TMEM219, FAU, NXT1, VPS25, CHCHD5, XTBD1, PDRG1, SAT2, VMA22, PLAAT4, COX6C, NBDY, SLC3A2, NBEAL1, SPAG16, ELOB, NDUFC2-KCTD14, ATRAID, MICOS10, NOSIP, TMEM187, ING2, SNRPD3, COPS9, OTUB1,
MRPL17, PSMB2, NDUFA2, MRPS15, DDA1, TRMT112, TIMM17B, SNU13, POLD4, RP11-599B13.6, NDUFAB1, RBM4, TMSB4XP4, POP5, COX5B, KRTCAP2, CLYBL, H2AJ, MRPL43, MRPL18, PSMB1, DCTPP1, ZNF408, UQCRQ, RPL36AL
